Pathway: Thenyldiamine H1-Antihistamine Action
Species: Homo sapiens
Database: SMPDB, Enrichment Map gene sets
Identifier: SMP0062624

Genes (8):
- GNG2 (G protein subunit gamma 2)
- PLCB1 (phospholipase C beta 1)
- GNAQ (G protein subunit alpha q)
- ITPR1 (inositol 1,4,5-trisphosphate receptor type 1)
- PRKCB (protein kinase C beta)
- NFKB1 (nuclear factor kappa B subunit 1)
- HRH1 (histamine receptor H1)
- GNB1 (G protein subunit beta 1)
